positive regulation of cardiac neural crest cell migration involved in outflow tract morphogenesis
Canis lupus familiaris, Gene Ontology annotations

Any process that activates or increases the frequency, rate or extent of cardiac neural crest cell migration involved in outflow tract morphogenesis.

Identifier: GO:1905312
Synonyms: up regulation of cardiac neural crest cell migration involved in outflow tract morphogenesis; up-regulation of cardiac neural crest cell migration involved in outflow tract morphogenesis; upregulation of cardiac neural crest cell migration involved in outflow tract morphogenesis
Parent terms: is a positive regulation of cell migration; is a regulation of cardiac neural crest cell migration involved in outflow tract morphogenesis
Regulates: positively regulates cardiac neural crest cell migration involved in outflow tract morphogenesis
Aspect: biological process
Evidence codes: IEA electronic annotation

Genes annotated directly (3):
- BMP4 (bone morphogenetic protein 4): involved in, IEA
- BMP7 (bone morphogenetic protein 7): involved in, IEA
- SEMA3C (semaphorin 3C): involved in, IEA
